Organism: Homo sapiens
Source: ChEA3, GTEx co-expression library
Content: the 300 genes whose expression follows the factor's most closely across GTEx samples

Co-expressed genes (300):
DUSP13B, JSRP1, FHL3, RAPSN, LBX1, RYR1, RAD23A, STAC3, PYGM, ASB12, MYOZ1, CKM, CACNG6, TRIM72, CACNG1, OPTN, CLTCL1, MAFA, CDNF, ENO3, SMTNL2, FXR1, TNNI2, FEM1A, KLHL41,
SYPL2, TMEM233, TMOD4, JPH1, KLHL40, MRLN, DCAF6, ANKRD23, KCNJ11, KCNA7, CAND2, UBAC1, PCNT, ECPAS, PRKAG3, PRKAR2A, OBSCN, MAPK12, MYL1, TRDN, CUL4A, TNNT1, SCN4A, SIX4, ITIH6,
YBX3, MYBPC2, IDI2, UCP3, AIMP2, USP13, POPDC3, CHRNB1, IP6K3, TNNT3, TNNC2, UTP11, RNF123, HJV, MYL11, RASA4B, ADSL, ART1, RPUSD4, TMEM38A, PROB1, ATP2A1, LINGO4, DUSP29, POPDC1-AS1,
EYA4, TBX15, MYBPC1, PHKA1, PPP1R27, CFAP61, ADRM1, KEAP1, LINC01372, ASB2, EGLN1, PSMD3, CUTC, TRIM54, TTN, PHKG1, ATP2A1-AS1, HEXIM2, CASQ1, ADSS1, PRECSIT, PPP3CC, PRKCQ, LINC01996, MACROD1,
KPNA3, KANSL2, CYB5R1, BIN1, HECTD1, MYOT, TMEM11, BEST3, C19orf47, KLHL30, SMIM2-IT1, PITX3, ART3, RASA4, CACNA1S, CAV3, UBR3, ASB8, MRPL14, NPLOC4, USO1, MYPN, MYOD1, SIX1, TAF12-DT,
CLIP1, CMYA5, LRRC2, METTL22, MYO18A, HOXC10, SLC29A2, PGPEP1L, POLR3E, CHRNA10, UBE3A, RPL3L, TNNI1, COA8, KPNA1, ANKRD39, PGM1, TPM3, CAPN3, NRDC, HOXC9, MYO18B, P2RX6, ACTA1, PHTF2,
PSME4, ZBTB43, MIOS, FLII, CACNB1, TRIM52-AS1, CUL5, TEAD4, FAF1, ZBTB44, USP25, HIF1AN, USP38, ASB5, NT5C1A, TRIM63, CHAF1B, TMEM201, ASB16, COQ8A, PRSS56, RGS9BP, AMPD1, FAM222B, TMEM38B,
STK25, MYF6, PSMC1, NEDD4, MYLK2, RAI1-AS1, SH3BGR, PLCD4, GBX1, UBFD1, CNKSR1, COPS3, OSBPL11, PFKM, LINC02308, PSMD11, ABCF1, AMFR, NAA30, SNORD116-12, KLHL38, ENDOG, ABLIM2, TXLNB, ZYG11B,
CTDNEP1, BTBD1, PITX2, DEPTOR, SMTNL1, MYF5, PLAA, CHMP1B, HSF2, SLN, LINC01563, SPTB, LMOD3, SNORA31B, CAP2, NFATC3, NEB, PREP, FZD9, RTN2, NAA50, LRRC47, ALPK3, BOD1, RAB12,
E2F6, KLHL34, ASB10, C15orf61, TRPT1, DDIT4L, KPNA4, GNPAT, KCMF1, LINC02541, CEP85, PDCD2L, YIPF7, HOXC-AS1, C10orf71, EMC6, PCBD2, RCOR3, RNFT1-DT, CAVIN4, PYGO1, HYAL4, SEMA6C, GMPR, RTP2,
BRF2, COX10, WWP1, MKNK2, NEU3, NFE2L1, LRRC30, SYNC, CARM1, VGLL2, DYRK1B, GOLGA4, ACVR2B-AS1, OTUD4, PACSIN3, UBE2G1, THAP9, NRAP, LRRC38, PSMD2, CCDC28B, KIAA1217, MAST2, ILRUN, FHIP1A,
SIX2, LMO1, MIR1-1HG, PRKRA, CCDC43, DNASE1L1, PHKB, PPP6C, PTGES3L, ZCWPW2, ABRA, GCFC2, ATG9A, ADCY9, BCL2L13, PSMD7, FAM181A-AS1, RORC, USP19, P2RY2, CLCN1, SLC8A3, CORO6, SAMM50, PHF20

Transcription factor: TBX1 (T-box transcription factor 1)
